Curated Gene Ontology annotations of one organism
Evidence codes: ISS sequence or structural similarity

cytochrome-c oxidase activity (molecular function, GO:0004129)
- MT-CO1 (Cytochrome c oxidase subunit 1): enables, ISS; contributes to, ISS

mitochondrial inner membrane (cellular component, GO:0005743)
- MT-CO1: located in, ISS

respiratory chain complex IV (cellular component, GO:0045277)
- MT-CO1: part of, ISS

Organism: Geomys texensis
